Organism: Bos taurus
Source: Gene Ontology annotations
Aspect: biological process
Evidence codes: IBA biological aspect of ancestor; ISS sequence or structural similarity

Genes annotated directly (3):
- ATAD1 (ATPase family AAA domain containing 1): involved in, ISS
- DRD2 (dopamine receptor D2): involved in, IBA
- DRD4 (dopamine receptor D4): involved in, IBA

GO term: negative regulation of synaptic transmission, glutamatergic
Any process that stops, prevents, or reduces the frequency, rate or extent of glutamatergic synaptic transmission, the process of communication from a neuron to another neuron across a synapse using the neurotransmitter glutamate.
Identifier: GO:0051967
Synonyms: down regulation of synaptic transmission, glutamatergic; down-regulation of synaptic transmission, glutamatergic; downregulation of synaptic transmission, glutamatergic
Parent terms: is a negative regulation of synaptic transmission; is a regulation of synaptic transmission, glutamatergic
Regulates: negatively regulates synaptic transmission, glutamatergic
